# Decreased Urine Osmolality MP:0002988

Organism: Mus musculus
Source: Enrichr library MGI Mammalian Phenotype Level 4 2024
Set type: genes associated with a phenotype
Resource: http://www.informatics.jax.org/

Genes (50):
Nedd4l, Nlrp6, Cldn2, Kctd1, Pla2g4a, Aqp2, Col4a1, REN, Ptger1, Slc4a11, Lin7c, Grn, Ace, Cltrn, Aplnr, Slc5a2, Tfap2b, Slc14a2, Ift88, Aqp11, Adcy6, Npr3, Aqp3, Slc4a1, Cd63,
Cln3, Sirt1, Aqp4, Atp6v1b1, Tgfb1, Clcnka, Ppp3ca, Slc2a9, Aqp1, Umod, Akr1b1, Wwtr1, Avpr2, Scarb2, Vamp8, Gnas, Slc4a4, Slc14a1, Uox, Agt, Slc12a1, Bsnd, Cyp11b1, Avp, Kcnj1
